Organism: Sus scrofa
Source: Gene Ontology annotations
Aspect: biological process
Evidence codes: IEA electronic annotation

Genes annotated directly (3):
- NIPBL (NIPBL cohesin loading factor): involved in, IEA
- STRA6 (signaling receptor and transporter of retinol STRA6): involved in, IEA
- WNT7A (Wnt family member 7A): involved in, IEA

GO term: uterus morphogenesis
The process in which anatomical structures of the uterus are generated and organized.
Identifier: GO:0061038
Parent terms: is a developmental process involved in reproduction; is a animal organ morphogenesis; part of uterus development
